Neomonachus schauinslandi: curated Gene Ontology annotations
Source: UniProt-GOA
Evidence codes: ISS sequence or structural similarity

cytoplasm (cellular component, GO:0005737)
- SRY (Sex-determining region Y protein): located in, ISS

early endosome (cellular component, GO:0005769)
- APOA5 (Apolipoprotein A-V): located in, ISS

extracellular exosome (cellular component, GO:0070062)
- APOE (Apolipoprotein E): located in, ISS

extracellular region (cellular component, GO:0005576)
- APOA5: located in, ISS
- APOE: located in, ISS
- APOA1 (Apolipoprotein A-I): located in, ISS
- APOC2 (Apolipoprotein C-II): located in, ISS
- APOC3 (Apolipoprotein C-III): located in, ISS
- APOC1 (Apolipoprotein C-I): located in, ISS
- APOA4 (Apolipoprotein A-IV): located in, ISS
- APOA2 (Apolipoprotein A-II): located in, ISS

extracellular vesicle (cellular component, GO:1903561)
- APOE: located in, ISS

late endosome (cellular component, GO:0005770)
- APOA5: located in, ISS

mitochondrial inner membrane (cellular component, GO:0005743)
- MT-ND4L (NADH-ubiquinone oxidoreductase chain 4L): located in, ISS

multivesicular body, internal vesicle (cellular component, GO:0097487)
- APOE: located in, ISS

nuclear speck (cellular component, GO:0016607)
- SRY: located in, ISS

nucleus (cellular component, GO:0005634)
- SRY: located in, ISS

respiratory chain complex I (cellular component, GO:0045271)
- MT-ND4L: part of, ISS

NADH dehydrogenase (ubiquinone) activity (molecular function, GO:0008137)
- MT-ND4L: enables, ISS

protein homodimerization activity (molecular function, GO:0042803)
- APOA1: enables, ISS

melanosome organization (biological process, GO:0032438)
- APOE: involved in, ISS
